# chronic inflammatory response to antigenic stimulus (GO:0002439)

Organism: Mus musculus
Source: miEAA, GO Annotations indirect mature

microRNAs (8):
- mmu-miR-298-5p
- mmu-miR-27a-3p
- mmu-miR-466l-3p
- mmu-miR-125b-5p
- mmu-miR-351-5p
- mmu-miR-296-3p
- mmu-miR-19a-3p
- mmu-let-7e-5p
